Organism: Homo sapiens
Source: MSigDB 2026.2.Hs, WikiPathways

Members (16):
- ACOX2 (acyl-CoA oxidase 2)
- CYP2A6 (cytochrome P450 family 2 subfamily A member 6)
- FOS (Fos proto-oncogene, AP-1 transcription factor subunit)
- IKBKB (inhibitor of nuclear factor kappa B kinase subunit beta)
- JUN (Jun proto-oncogene, AP-1 transcription factor subunit)
- KEAP1 (kelch like ECH associated protein 1)
- MAFG (MAF bZIP transcription factor G)
- MAFK (MAF bZIP transcription factor K)
- MMP1 (matrix metallopeptidase 1)
- MT-CO1 (mitochondrially encoded cytochrome c oxidase I)
- NFE2L2 (NFE2 like bZIP transcription factor 2)
- NFKB1 (nuclear factor kappa B subunit 1)
- NFKBIA (NFKB inhibitor alpha)
- NOS1 (nitric oxide synthase 1)
- PTGS2 (prostaglandin-endoperoxide synthase 2)
- VEGFA (vascular endothelial growth factor A)

Set: WP_QUERCETIN_AND_NF_KB_AP_1_INDUCED_APOPTOSIS
Quercetin and Nf kB AP 1 induced apoptosis
Exact source: WP2435
